stereocilium
Sus scrofa, Gene Ontology annotations

An actin-based protrusion from the apical surface of auditory and vestibular hair cells and of neuromast cells. These protrusions are supported by a bundle of cross-linked actin filaments (an actin cable), oriented such that the plus (barbed) ends are at the tip of the protrusion, capped by a tip complex which bridges to the plasma. Bundles of stereocilia act as mechanosensory organelles.

Identifier: GO:0032420
Parent terms: is a neuron projection; is a actin-based cell projection; part of stereocilium bundle
Child terms with annotated genes: stereocilium tip (13); stereocilium membrane (4); stereocilium shaft (2); stereocilium base (5)
Aspect: cellular component
Evidence codes: IBA biological aspect of ancestor; IEA electronic annotation; ISS sequence or structural similarity

Genes annotated directly (4):
- ADGRV1 (adhesion G protein-coupled receptor V1): is active in, IBA
- CIB2 (calcium and integrin binding family member 2): is active in, IBA | located in, IEA
- LOC100515559 (uncharacterized LOC100515559): is active in, IBA | located in, IEA
- MYO7A (myosin VIIA): located in, IEA; ISS

Genes annotated directly: located in, IEA (21):
PLS1 FCHSD2 TMC1 CLRN1 PCDH15 IFT20 PTPRQ TSPEAR RDX TMC2 TWF2 ESPNL HOMER2 WHRN EPS8L2 MORN4 STX4 ESPN PAFAH1B1 FSCN2 EPS8

Further genes annotated to more specific terms (10):
CEACAM16, GRXCR2, LHFPL5, MYO1C, MYO3B, PJVK, PKHD1L1, RIPOR2, STRC, USH2A
